Curated Gene Ontology annotations of one organism
Evidence codes: IDA direct assay; ISS sequence or structural similarity; TAS traceable author statement

extracellular region (cellular component, GO:0005576)
- phoK (Alkaline phosphatase PhoK): located in, IDA PMID:18641147

carbazole catabolic process (biological process, GO:0046232)
- fdr (Ferredoxin--NAD(P)(+) reductase fdr): involved in, IDA PMID:20368802
- carAa (Carbazole 1,9a-dioxygenase, terminal oxygenase component CarAa): involved in, IDA PMID:20368802
- carAc (Ferredoxin CarAc): involved in, IDA PMID:20368802

proteolysis (biological process, GO:0006508)
- mlrC (Microcystinase C): involved in, IDA PMID:11769251; involved in, IDA PMID:8899999; involved in, IDA PMID:22591122

2 iron, 2 sulfur cluster binding (molecular function, GO:0051537)
- fdr: enables, ISS
- carAa: enables, ISS
- carAc: enables, ISS

FAD binding (molecular function, GO:0071949)
- fdr: enables, ISS

NAD binding (molecular function, GO:0051287)
- fdr: enables, ISS

NADP binding (molecular function, GO:0050661)
- fdr: enables, ISS

alkaline phosphatase activity (molecular function, GO:0004035)
- phoK: enables, IDA PMID:21829507; enables, IDA PMID:18641147

carbazole 1,9a-dioxygenase [NAD(P)H] activity (molecular function, GO:0018564)
- carAa: enables, ISS

ferredoxin hydrogenase activity (molecular function, GO:0008901)
- carAc: enables, ISS

ferredoxin-NAD+ reductase activity (molecular function, GO:0008860)
- fdr: enables, ISS

ferredoxin-NADP+ reductase activity (molecular function, GO:0004324)
- fdr: enables, ISS

metal ion binding (molecular function, GO:0046872)
- phoK: enables, IDA PMID:21829507
- mlrC: enables, IDA PMID:8899999

metallopeptidase activity (molecular function, GO:0008237)
- mlrC: enables, IDA PMID:8899999

peptidase activity (molecular function, GO:0008233)
- mlrC: enables, IDA PMID:11769251; enables, IDA PMID:8899999; enables, IDA PMID:22591122

zinc ion binding (molecular function, GO:0008270)
- phoK: enables, IDA PMID:21829507
- mlrC: enables, TAS PMID:8899999

Organism: Sphingomonas sp.
